# Microretrognathia

Organism: Homo sapiens
Source: Enrichr library DisGeNET
Set type: genes associated with a disease
Resource: https://www.disgenet.org

Genes (21):
- CANT1 (calcium activated nucleotidase 1)
- CEP120 (centrosomal protein 120)
- CHST14 (carbohydrate sulfotransferase 14)
- CTNND2 (catenin delta 2)
- EBP (EBP cholestenol delta-isomerase)
- EIF4A3 (eukaryotic translation initiation factor 4A3)
- KAT6A (lysine acetyltransferase 6A)
- NAA10 (N-alpha-acetyltransferase 10, NatA catalytic subunit)
- NIPBL (NIPBL cohesin loading factor)
- NSMCE2 (NSE2 SUMO ligase component of SMC5/6 complex)
- OCLN (occludin)
- OFD1 (OFD1 centriole and centriolar satellite protein)
- ORC6 (origin recognition complex subunit 6)
- PAX1 (paired box 1)
- SEC24D (SEC24 homolog D, COPII component)
- SEMA5A (semaphorin 5A)
- SF3B4 (splicing factor 3b subunit 4)
- SIM1 (SIM bHLH transcription factor 1)
- SIN3A (SIN3 transcription regulator family member A)
- SLC35A3 (solute carrier family 35 member A3)
- TMEM70 (transmembrane protein 70)
